GO term: female pronucleus assembly
Species: Gallus gallus
Database: Gene Ontology annotations
Description: Assembly of the haploid nucleus of the unfertilized egg.
Identifier: GO:0035038
Parent terms: is a nucleus organization; is a organelle assembly; part of single fertilization
Aspect: biological process
Evidence codes: IEA electronic annotation

Genes annotated directly (1):
- WEE2 (WEE2 oocyte meiosis inhibiting kinase): involved in, IEA
